GAD Gene-Disease Associations
Organism: Homo sapiens
Source: Harmonizome
Gene-disease associations curated from genetic association studies

HLA-DQB1, HLA-DRB1 (celiac disease; colitis; disease cluster belonging to disease group immune (Genetic Association Database))
APC, BRCA1, BRCA2 (breast neoplasms; carcinoma; mammary neoplasms; ovarian neoplasm; ovarian neoplasms; disease cluster belonging to disease group cancer (Genetic Association Database))
HLA-B, TLR4 (arthritis; behcet syndrome;; disease cluster belonging to disease group immune (Genetic Association Database))
CXCL8 (enteroaggregative escherichia coli diarrhea; disease cluster belonging to disease group infection (Genetic Association Database))
LIN28B (timing of puberty; disease cluster belonging to disease group reproduction (Genetic Association Database))
CYP17A1 (bone density; height; disease cluster belonging to disease group metabolic (Genetic Association Database))
BRCA1, BRCA2 (breast-conserving treatment; disease cluster belonging to disease group cancer (Genetic Association Database))
ESR1, VDR (alveolar bone loss; tooth loss; disease cluster belonging to disease group unknown (Genetic Association Database))
F2, F5 (activated protein c resistance; venous thrombosis; disease cluster belonging to disease group hematological (Genetic Association Database))
ACE, AGT, AGTR1, CMA1, CYP11B2 (cardiomyopathy, hypertrophic, familial; hypertrophy, left ventricular; disease cluster belonging to disease group cardiovascular (Genetic Association Database))
BRAF, KRAS, TP53 (cystadenocarcinoma, serous; ovarian neoplasm; ovarian neoplasms; disease cluster belonging to disease group cancer (Genetic Association Database))
TP73 (carcinoma, squamous cell; oropharyngeal neoplasms; papillomavirus infections; disease cluster belonging to disease group cancer (Genetic Association Database))
APOE (abortion, habitual; venous thrombosis; disease cluster belonging to disease group reproduction (Genetic Association Database))
F5 (blood coagulation disorders; blood coagulation disorders, inherited; recurrence; thromboembolism; thrombophilia; venous thrombosis; disease cluster belonging to disease group hematological (Genetic Association Database))
XRCC1 (genomic instability; dna repair; disease cluster belonging to disease group unknown (Genetic Association Database))
MC4R (body mass; cholesterol; hypertension; glucose tolerance; insulin; blood pressure, arterial; disease cluster belonging to disease group metabolic (Genetic Association Database))
AGTR1 (cholesterol; triglycerides; hypertension; glucose tolerance; disease cluster belonging to disease group metabolic (Genetic Association Database))
APOE (outcome after head injury; disease cluster belonging to disease group other (Genetic Association Database))
APOE (alzheimer disease; atrophy;; disease cluster belonging to disease group neurological (Genetic Association Database))
IL1B, IL1RN (adenocarcinoma; helicobacter infections; inflammation; stomach neoplasms; disease cluster belonging to disease group cancer (Genetic Association Database))
SCN5A (cardiac arrhythmias and sudden death; disease cluster belonging to disease group cardiovascular (Genetic Association Database))
VKORC1 (proteinuria; recurrence; disease cluster belonging to disease group metabolic (Genetic Association Database))
CYP3A7 (bone density dehydroepiandrosterone sulphate osteoporosis; disease cluster belonging to disease group metabolic (Genetic Association Database))
HTR1B (schizophrenia; bipolar disorder; suicide; anorexia nervosa; bulimia; substance abuse; disease cluster belonging to disease group psych (Genetic Association Database))
ABCC2 (delayed renal graft function; disease cluster belonging to disease group unknown (Genetic Association Database))
HLA-DQB1 (hypersomnolence, idiopathic; narcolepsy; disease cluster belonging to disease group unknown (Genetic Association Database))
CFTR (cystic fibrosis; maxillary sinusitis; sinusitis, maxillary; disease cluster belonging to disease group other (Genetic Association Database))
APOE, CELSR2, CETP, LPL, PSRC1, SORT1 (plasma lipoprotein traits; disease cluster belonging to disease group cardiovascular (Genetic Association Database))
TNF (severe sepsis after trauma; disease cluster belonging to disease group other (Genetic Association Database))
NPY (atherosclerosis, coronary; diabetes, type 1; nephropathy in other diseases; disease cluster belonging to disease group cardiovascular (Genetic Association Database))
